Organism: Homo sapiens
Source: DSigDB
Evidence: ChEMBL activity

Targets (14):
- HIF1A (hypoxia inducible factor 1 subunit alpha): Potency 5011.9 nM; Potency 2511.9 nM
- KDM4A (lysine demethylase 4A): Potency 39810.7 nM
- CYP2D6 (cytochrome P450 family 2 subfamily D member 6 (gene/pseudogene)): AC50 3162.28 nM; Potency 3162.3 nM; Potency 10000.0 nM
- THPO (thrombopoietin): Potency 10000.0 nM
- CYP3A4 (cytochrome P450 family 3 subfamily A member 4): Potency 3162.3 nM; Potency 5011.9 nM
- CBX1 (chromobox 1): Potency 35481.3 nM
- MTOR (mechanistic target of rapamycin kinase): Potency 16481.6 nM
- MAPK1 (mitogen-activated protein kinase 1): Potency 25118.9 nM
- XBP1 (X-box binding protein 1): IC50 10000.0 nM
- CYP2C19 (cytochrome P450 family 2 subfamily C member 19): Potency 10000.0 nM
- NPSR1 (neuropeptide S receptor 1): Potency 12589.3 nM; Potency 6309.6 nM
- MPHOSPH8 (M-phase phosphoprotein 8): Potency 22387.2 nM
- TP53 (tumor protein p53): Potency 15848.9 nM; Potency 25118.9 nM
- ATAD5 (ATPase family AAA domain containing 5): Potency 11577.4 nM

Compound: pimozide
